# congenital myasthenic syndrome 17

Organism: Xenopus laevis
Source: Alliance of Genome Resources disease annotations
Evidence codes: IEA electronic annotation

A congenital myasthenic syndrome that has material basis in compound heterozygous mutation in the LRP4 gene on chromosome 11p11.

Associated genes (2):
- lrp4.L (LDL receptor related protein 4 L homeolog): implicated via orthology, IEA based on LRP4 (Hsa)
- lrp4.S (LDL receptor related protein 4 S homeolog): implicated via orthology, IEA based on LRP4 (Hsa)

Identifier: DOID:0110674
Synonyms: CMS17
Parent terms: is a autosomal recessive disease; is a congenital myasthenic syndrome
